Organism: Caenorhabditis elegans
Source: WormBase anatomy annotations

Genes expressed here (1):
- dig-1 (Mesocentin): WBPaper00028377

Structure: SM1L.app
post-embryonic cell of pedigree SM1L.app
Identifier: WBbt:0007290
Parent terms: is a post-embryonic cell
